Organism: Dictyostelium discoideum
Source: Gene Ontology annotations
Aspect: cellular component
Evidence codes: IDA direct assay

Genes annotated directly (2):
- mhcA (myosin II heavy chain): is active in, IDA PMID:19515202
- pten (3-phosphatidylinositol 3-phosphatase): is active in, IDA PMID:19515202

GO term: equatorial cell cortex
The region of the cell cortex in a mitotically dividing cell that flanks the central spindle and corresponds to the site of actomyosin ring formation that results in cleavage furrow formation and ingression.
Identifier: GO:1990753
Parent terms: is a cell cortex region; part of cell division site
